Organism: Mus musculus
Source: Gene Ontology annotations
Aspect: molecular function
Evidence codes: IBA biological aspect of ancestor; IDA direct assay; IEA electronic annotation; IMP mutant phenotype; ISO sequence orthology; ISS sequence or structural similarity

Genes annotated directly (3):
- Gla (galactosidase, alpha): enables, IDA PMID:1008807; IDA PMID:10840053; IDA PMID:11115376; IDA PMID:15629890; 12 more
- Myorg (myogenesis regulating glycosidase (putative)): enables, IEA; ISS; ISO
- Naga (N-acetyl galactosaminidase, alpha): enables, IBA

GO term: alpha-galactosidase activity
Catalysis of the hydrolysis of terminal, non-reducing alpha-D-galactose residues in alpha-D-galactosides, including galactose oligosaccharides, galactomannans and galactolipids.
Identifier: GO:0004557
Synonyms: melibiase activity
Parent terms: is a galactosidase activity
